PMC4967820 F2
Homo sapiens, Enrichr library PFOCR Pathways 2023

Study: PMC4967820
Set type: genes read from a pathway figure of a published paper
Resource: https://pfocr.wikipathways.org/

Genes (10):
EBP HSD17B7 SMO NSDHL SQLE DHCR7 ERG28 TM7SF2 LSS DHCR24
